# tRNA nucleoside ribose methylation

Organism: Candida albicans SC5314
Source: Gene Ontology annotations
Aspect: biological process
Evidence codes: IBA biological aspect of ancestor

The process that results in the modification of the sugar of a nucleoside in tRNA at the 2'O position.

Genes annotated directly (1):
- CAALFM_C210820CA (tRNA methylation protein): involved in, IBA

Further genes annotated to more specific terms (1):
- CAALFM_C307400WA (tRNA methyltransferase)

Identifier: GO:0002128
Parent terms: is a tRNA methylation
Child terms with annotated genes: wobble position ribose methylation (1)
